# laminin binding

Organism: Xenopus laevis
Source: Gene Ontology annotations
Aspect: molecular function
Evidence codes: IEA electronic annotation

Binding to a laminin, a major glycoprotein constituent of the basement membrane of cells.

Genes annotated directly (3):
- agrn.S (agrin S homeolog): enables, IEA
- rpsa.L (ribosomal protein SA L homeolog): enables, IEA
- rpsa.S (ribosomal protein SA S homeolog): enables, IEA

Identifier: GO:0043236
Parent terms: is a protein binding; is a extracellular matrix binding
